Disease: Noonan syndrome with multiple lentigines 3
Species: Rattus norvegicus
Database: Rat Genome Database disease ontology annotations
Description: A Noonan syndrome with multiple lentigines that has material basis in heterozygous mutation in the BRAF gene on chromosome 7q34.
Identifier: DOID:0080550
Synonyms: LEOPARD syndrome 3; LPRD3
Parent terms: is a Noonan syndrome with multiple lentigines
Evidence codes: ISO sequence orthology

Genes annotated directly (1):
- Braf (B-Raf proto-oncogene, serine/threonine kinase): ISO from OMIM; ISO from ClinVar PMID:11313766
